Organism: Homo sapiens
Source: Enrichr library PFOCR Pathways 2023
Set type: genes read from a pathway figure of a published paper
Resource: https://pfocr.wikipathways.org/

Genes (10):
JAK1, JAK3, PTEN, FBXW7, MTOR, EZH2, SUZ12, NOTCH1, PTPN2, EED

Gene set: PMC7028932 F2
Study: PMC7028932
